Organism: Homo sapiens
Source: Harmonizome dataset Pathway Commons Protein-Protein Interactions
Set type: interacting protein
Association: protein-protein associations from low-throughput or high-throughput protein-protein interaction data
Measurement: association by data aggregation

Genes (94):
RAD21 NFIA NR2F2 THYN1 UBC NAV3 MBD2 PRDM16 SMARCB1 S100A8 APEX1 ZBTB7B CKAP5 MIDEAS HMGB1 KAT14 HMGB3 POLE3 ZNF462 RAN CTCF ZBTB7A ESRRA UBP1 MTA3
DR1 ZHX3 DDX39B SP1 SP3 TOPBP1 PCNA HCFC1 SIN3B KAT2A VRK1 NR2F1 UHRF2 H3C15 KAT2B NR2F6 HPF1 USF2 DNTTIP1 HDAC2 MDM2 NFIC PKNOX1 INO80E CTBP1
EHMT2 CABIN1 CLOCK TFAP4 MDC1 MAP3K7 H3C2 CHRAC1 RAD50 POLE2 SAP130 SMARCC2 ARID2 SNRNP200 HDAC1 TADA2A BRCA1 TADA3 MBIP PPP6R3 TFCP2 HMGB2 PARP2 TERF2 WDR5
ZNF335 ARID1A GTF2I UBAP2L TERF2IP TTF2 TFCP2L1 BTAF1 POLE4 NGEF MTCL3 EHMT1 ZZZ3 SGF29 SMARCE1 WIZ NFATC2 SUMO2 BRD7

Set: YEATS2
YEATS domain containing 2. YEATS2 is a scaffolding subunit of the ADA2A (TADA2A; MIM 602276)-containing (ATAC) histone acetyltransferase complex (Wang et al., 2008 [PubMed 18838386]).[supplied by OMIM, Apr 2010] (NCBI Entrez Gene Database, 55689)
Link: http://www.ncbi.nlm.nih.gov/gene/55689
